Organism: Homo sapiens
Source: DisGeNET, all sources
Class: Finding

Score 0.3 or more (1):
ALDH3A1

Score 0.1 to 0.3 (13):
DST, COL7A1, GJB2, MMP1, NTRK1, POLA1, TGFBI, UROS, PRDM5, NCAPG2, NGLY1, PRDM12, ZNF469

Disease: Corneal Scar
UMLS: C0349702
